KRTAP9-8 (Homo sapiens): relations recorded in curated interaction databases

KRTAP9-8 interacts with ADAM12 (IntAct/BioGRID) [PMID 32296183]; AQP1 (IntAct/BioGRID) [PMID 32296183]; BMP7 (IntAct/BioGRID) [PMID 32296183]; CATSPER1 (IntAct/BioGRID) [PMID 32296183]; CELF5 (IntAct/BioGRID) [PMID 32296183]; CNNM3 (IntAct/BioGRID) [PMID 32296183]; CREB5 (IntAct/BioGRID) [PMID 32296183]; CRY2 (IntAct/BioGRID) [PMID 32296183]; CYSRT1 (IntAct/BioGRID) [PMID 32296183]; DHRS1 (IntAct/BioGRID) [PMID 32296183]; DNAL4 (IntAct/BioGRID) [PMID 32296183]; FBXO34 (IntAct/BioGRID) [PMID 32296183]; GLRX3 (IntAct/BioGRID) [PMID 32296183]; GNE (IntAct/BioGRID) [PMID 32296183]; GUCD1 (IntAct/BioGRID) [PMID 32296183]; HOXA1 (IntAct/BioGRID) [PMID 32296183]; KLHL38 (IntAct/BioGRID) [PMID 32296183]; KRTAP1-1 (IntAct/BioGRID) [PMID 32296183]; KRTAP1-3 (IntAct/BioGRID) [PMID 32296183]; KRTAP10-5 (IntAct/BioGRID) [PMID 32296183]; KRTAP10-7 (IntAct/BioGRID) [PMID 32296183]; KRTAP10-8 (IntAct/BioGRID) [PMID 32296183]; KRTAP11-1 (IntAct/BioGRID) [PMID 32296183]; KRTAP12-2 (IntAct/BioGRID) [PMID 32296183]; KRTAP13-1 (BioGRID) [PMID 32296183].
KRTAP9-8 interacts with KRTAP17-1 (IntAct/BioGRID) [PMID 32296183]; KRTAP2-3 (BioGRID) [PMID 32296183]; KRTAP2-4 (IntAct/BioGRID) [PMID 32296183]; KRTAP26-1 (IntAct/BioGRID) [PMID 32296183]; KRTAP3-1 (IntAct/BioGRID) [PMID 32296183]; KRTAP3-3 (IntAct/BioGRID) [PMID 32296183]; KRTAP4-1 (IntAct/BioGRID) [PMID 32296183]; KRTAP4-11 (IntAct/BioGRID) [PMID 32296183]; KRTAP4-2 (IntAct/BioGRID) [PMID 32296183]; KRTAP4-4 (IntAct/BioGRID) [PMID 32296183]; KRTAP5-11 (IntAct/BioGRID) [PMID 32296183]; KRTAP5-6 (IntAct/BioGRID) [PMID 32296183]; KRTAP5-9 (IntAct/BioGRID) [PMID 32296183]; KRTAP9-2 (IntAct/BioGRID) [PMID 32296183]; KRTAP9-3 (IntAct/BioGRID) [PMID 32296183]; LCE1A (IntAct/BioGRID) [PMID 32296183]; LCE1B (IntAct/BioGRID) [PMID 32296183]; LCE1C (IntAct/BioGRID) [PMID 32296183]; LCE1D (IntAct/BioGRID) [PMID 32296183]; LCE1E (IntAct/BioGRID) [PMID 32296183]; LCE1F (IntAct/BioGRID) [PMID 32296183]; LCE2A (IntAct/BioGRID) [PMID 32296183]; LCE2B (IntAct/BioGRID) [PMID 32296183]; LCE2C (IntAct/BioGRID) [PMID 32296183]; LCE2D (IntAct/BioGRID) [PMID 32296183].
KRTAP9-8 interacts with LCE3A (IntAct/BioGRID) [PMID 32296183]; LCE3B (IntAct/BioGRID) [PMID 32296183]; LCE3D (IntAct/BioGRID) [PMID 32296183]; LCE3E (IntAct/BioGRID) [PMID 32296183]; LCE4A (IntAct/BioGRID) [PMID 32296183]; LNX1 (IntAct/BioGRID) [PMID 32296183]; MCM2 (BioGRID) [PMID 25963833]; MEOX2 (BioGRID) [PMID 32296183]; NBPF19 (BioGRID) [PMID 32296183]; NKD1 (IntAct/BioGRID) [PMID 32296183]; NOTCH2NLA (BioGRID) [PMID 32296183]; NOTCH2NLC (IntAct) [PMID 32296183]; NR1D2 (IntAct/BioGRID) [PMID 32296183]; NR4A3 (IntAct/BioGRID) [PMID 32296183]; NTAQ1 (IntAct/BioGRID) [PMID 32296183]; NUBP2 (IntAct/BioGRID) [PMID 32296183]; NUFIP2 (IntAct/BioGRID) [PMID 32296183]; NUTF2 (IntAct/BioGRID) [PMID 32296183]; OLIG3 (IntAct/BioGRID) [PMID 32296183]; OTX1 (IntAct/BioGRID) [PMID 32296183]; P4HB (IntAct/BioGRID) [PMID 32296183]; PAX6 (IntAct/BioGRID) [PMID 32296183]; PHLDA1 (BioGRID) [PMID 32296183]; POU4F2 (IntAct/BioGRID) [PMID 32296183]; PRKAB2 (IntAct/BioGRID) [PMID 32296183].
KRTAP9-8 interacts with PRKAG1 (IntAct/BioGRID) [PMID 32296183]; RGS20 (IntAct/BioGRID) [PMID 32296183]; RNF8 (IntAct/BioGRID) [PMID 32296183]; SLC13A5 (IntAct/BioGRID) [PMID 32296183]; SLC15A3 (IntAct/BioGRID) [PMID 32296183]; SMCP (IntAct/BioGRID) [PMID 32296183]; TOX3 (BioGRID) [PMID 32296183]; UNC119 (IntAct/BioGRID) [PMID 32296183]; VASN (IntAct/BioGRID) [PMID 32296183]; VGLL3 (IntAct/BioGRID) [PMID 32296183]; YIPF3 (IntAct/BioGRID) [PMID 32296183]; YY1 (IntAct/BioGRID) [PMID 32296183]; ZNF655 (IntAct/BioGRID) [PMID 32296183].